Angioimmunoblastic lymphadenopathy with dysproteinemia
Homo sapiens, Enrichr library Rare Diseases GeneRIF ARCHS4 Predictions

Set type: genes associated with a disease
Resource: https://www.ncbi.nlm.nih.gov/gene/about-generif

Genes (200):
AC013264.1, ACTR2, ACTR3, ADAM8, ADCY7, ADGRE5, AKNA, ALOX5, ANXA11, ANXA6, AOAH, APBB1IP, APOBR, ARAP1, ARHGAP25, ARHGAP30, ARHGAP4, ARHGAP45, ARHGEF1, ARHGEF2, ARRB2, CARD11, CARMIL2, CCDC69, CCDC88B,
CCR1, CD4, CD48, CD53, CDC42SE1, CHST11, CORO1A, COTL1, CSF2RB, CSK, CTSS, CYBC1, CYLD, CYTH1, CYTH4, CYTIP, DENND1C, DOCK10, DOCK2, DOCK8, DOK3, EFHD2, EHBP1L1, ELF4, ELL,
ETS1, EVI2B, FERMT3, FGL2, FGR, FMNL1, FNBP1, FURIN, GBP2, GMIP, GNAI2, GPSM3, GRK2, HCK, HCLS1, HLA-A, HLA-B, HLA-DRB1, HLA-E, IFI16, IGF2R, IKZF1, IL10RA, IL16, IL17RA,
IL21R, IL4R, IRF1, IRF5, ISY1-RAB43, ITGAL, ITGAM, ITGAX, JAK3, KLF13, LAPTM5, LCP1, LCP2, LGALS9, LILRB3, LITAF, LPXN, LSP1, LY75, LYN, MAN2B1, MAP4K1, MBD2, MBNL1, MCL1,
MGAT1, MOB3A, MPEG1, MSN, MX2, MYO1F, MYO1G, MYO9B, NADK, NBEAL2, NCF1, NCF1B, NCF2, NCKAP1L, NFKB1, NFKB2, NIBAN1, NLRC5, NOD2, OAS2, PARP14, PIK3AP1, PIK3CD, PIK3CG, PIK3R5,
PILRA, PLCB2, PLEKHO1, PLEKHO2, PPM1M, PPP1R16B, PPP1R18, PRKCD, PSD4, PTAFR, PTK2B, PTPN6, PTPRC, PTPRE, RAC2, RAP1A, RAPGEF1, RASAL3, RASSF2, RASSF5, RELB, RFTN1, RHOG, RIN3, RNF149,
RPS6KA1, RUNX3, SASH3, SBNO2, SELPLG, SH3BP1, SIPA1, SLC12A6, SLC15A3, SMAP2, SP140, SPI1, SSH2, STAT1, STAT5B, STAT6, STK4, STX11, SUN2, TAGAP, TAP1, TBC1D2B, TCIRG1, TEP1, TFEB,
TGFB1, THEMIS2, TLN1, TLR1, TLR2, TLR4, TLR6, TLR8, TMEM127, TNFRSF14, TNFRSF1B, TNIP1, TRAF1, TRAF3, TRAPPC10, TRIM22, TRIM25, TYK2, VASP, VAV1, VSIR, WAS, WDFY4, WIPF1, XPO6
